Organism: Homo sapiens
Source: GenCC gene-disease validity submissions

Genes (1):
- LGI3 (leucine rich repeat LGI family member 3): limited (autosomal recessive, Ambry Genetics); limited (unknown, Labcorp Genetics (formerly Invitae)) PMID:29269699

Disease: intellectual developmental disorder with muscle tone abnormalities and distal skeletal defects
Identifier: MONDO:0859277
